GO term: lipid translocation
Species: Pseudomonas aeruginosa PAO1
Database: Gene Ontology annotations
Description: The translocation, or flipping, of lipid molecules from one monolayer of a membrane bilayer to the opposite monolayer.
Identifier: GO:0034204
Synonyms: intramembrane lipid transfer
Parent terms: is a lipid transport; is a regulation of membrane lipid distribution
Child terms with annotated genes: glycolipid translocation (1)
Aspect: biological process
Evidence codes: IBA biological aspect of ancestor

Genes annotated directly (1):
- PA4562 (hypothetical protein): involved in, IBA

Further genes annotated to more specific terms (1):
wzx
